# GOBP_NUCLEOSIDE_DIPHOSPHATE_CATABOLIC_PROCESS

Organism: Homo sapiens
Source: MSigDB 2026.2.Hs, GO biological process

nucleoside diphosphate catabolic process

Members (95):
ACTN3, ADPGK, ALDOA, ALDOB, ALDOC, AMPD3, APP, ARL2, ARNT, BPGM, CBFA2T3, EIF6, ENO1, ENO2, ENO3, ENO4, ENTPD1, ENTPD2, ENTPD3, ENTPD4, ENTPD5, ENTPD6, ENTPD7, ENTPD8, EP300,
FBP1, FLCN, FOXK1, FOXK2, GAPDH, GAPDHS, GCK, GCKR, GIT1, GPI, HDAC4, HIF1A, HK1, HK2, HK3, HKDC1, IFNG, IGF1, INS, INSR, JMJD8, LDHA, MLST8, MLXIPL, MTOR,
NCOR1, NT5E, NUDT18, NUDT5, NUPR1, OGT, P2RX7, PFKFB1, PFKFB2, PFKFB3, PFKFB4, PFKL, PFKM, PFKP, PGAM1, PGAM2, PGAM4, PGK1, PGK2, PGM1, PKLR, PKM, PPARA, PPP2CA, PRKAA1,
PRKAA2, PRKACA, PRKAG1, PRKAG2, PRKAG3, PRXL2C, PSEN1, RPTOR, SIRT6, SLC2A6, SLC4A4, SRC, STING1, TIGAR, TPI1, TRIM63, UCHL1, UCP2, ZBTB20, ZBTB7A

Exact source: GO:0009134
